TG(22:4(7Z,10Z,13Z,16Z)/18:3(9Z,12Z,15Z)/22:4(7Z,10Z,13Z,16Z))
Homo sapiens, Harmonizome dataset HMDB Metabolites of Enzymes

Link: http://www.hmdb.ca/metabolites/HMDB54847
Set type: metabolite
Association: protein-metabolite associations by manual literature curation
Measurement: association by literature curation

Genes (34):
- PNPLA3 (patatin like domain 3, 1-acylglycerol-3-phosphate O-acyltransferase)
- APOC3 (apolipoprotein C3)
- DGAT1 (diacylglycerol O-acyltransferase 1)
- APOE (apolipoprotein E)
- PNPLA4 (patatin like domain 4, phospholipase and triacylglycerol lipase)
- PNLIPRP2 (pancreatic lipase related protein 2 (gene/pseudogene))
- LIPC (lipase C, hepatic type)
- APOB (apolipoprotein B)
- APOA4 (apolipoprotein A4)
- LIPA (lipase A, lysosomal acid type)
- PLB1 (phospholipase B1)
- SLC27A1 (solute carrier family 27 member 1)
- CPT2 (carnitine palmitoyltransferase 2)
- CPT1A (carnitine palmitoyltransferase 1A)
- CPT1B (carnitine palmitoyltransferase 1B)
- CES1 (carboxylesterase 1)
- LIPE (lipase E, hormone sensitive type)
- PNLIP (pancreatic lipase)
- MOGAT2 (monoacylglycerol O-acyltransferase 2)
- MOGAT1 (monoacylglycerol O-acyltransferase 1)
- P4HB (prolyl 4-hydroxylase subunit beta)
- CETP (cholesteryl ester transfer protein)
- DGAT2 (diacylglycerol O-acyltransferase 2)
- APOA5 (apolipoprotein A5)
- CEL (carboxyl ester lipase)
- LIPG (lipase G, endothelial type)
- LIPF (lipase F, gastric type)
- MTTP (microsomal triglyceride transfer protein)
- PNLIPRP1 (pancreatic lipase related protein 1)
- LPL (lipoprotein lipase)
- CD36 (CD36 molecule (CD36 blood group))
- MOGAT3 (monoacylglycerol O-acyltransferase 3)
- MGLL (monoglyceride lipase)
- APOA1 (apolipoprotein A1)
